Organism: Caenorhabditis elegans
Source: Gene Ontology annotations
Aspect: biological process
Evidence codes: IEA electronic annotation

Genes annotated directly (1):
- F57B9.1 (Putative pyridoxamine 5'-phosphate oxidase): involved in, IEA

GO term: pyridoxine biosynthetic process
The chemical reactions and pathways resulting in the formation of pyridoxine, 2-methyl-3-hydroxy-4,5-bis(hydroxymethyl)pyridine, one of the vitamin B6 compounds.
Identifier: GO:0008615
Synonyms: pyridoxine anabolism; pyridoxine biosynthesis; pyridoxine formation; pyridoxine synthesis
Parent terms: is a pyridoxine metabolic process; is a vitamin B6 biosynthetic process
